Organism: Mus musculus
Source: Enrichr library TargetScan microRNA 2017
Set type: predicted targets of a microRNA
Resource: http://www.targetscan.org/

Genes (1872):
Ccdc88a, Cacng2, C22ORF24, Ptprn2, Fam204a, Trim2, Upb1, Tmem64, Nacc2, Fmn2, Naa25, Xkr5, Fam111a, Nkx2-9, Clec3a, C8ORF44-SGK3, Pde4d, Dtymk, Tango2, KIAA0368, Dcp1a, Opalin, Vipas39, Mapk10, G6pdx,
E2f6, Slc8a1, Prr27, C16ORF72, Socs4, Ipo8, Srrm4, Lsmem1, Crat, Ano5, Zfp90, Otud7b, Opa3, Col19a1, Ppargc1b, Prdm16, Tsc22d1, Fam229b, Rgs5, Cul3, Lrrc10, Pdk3, Tfb1m, Pdk4, Adamts17,
Shisa9, Gabra4, Cpa4, C2ORF68, Mcm2, C4ORF46, Klf12, Esm1, Ehhadh, Cd80, Alpk3, Ubn2, Etf1, Rbm33, Pank1, Erap1, Aoc2, Miga1, Pi15, Zfp277, Nme3, Sema3e, Rasgrp1, Ptprt, Oxr1,
Grip2, Lurap1l, TRIM16L, St8sia3, Nptxr, Tmpo, Slc35e2, Ascc3, Epha4, Aak1, Ncbp2, Klhl29, Samtor, Sec61a1, Spata6l, Hipk1, Plxna2, Aplnr, Tmcc1, Klf9, Otop2, Nr3c2, Calhm1, Prelp, Sh2d7,
Atp10a, Ift57, Tlcd4, C17ORF98, Gpc6, Ube2r2, Dpt, Ect2, Tktl1, Arhgef7, Supt16, Tom1l2, Ate1, C5ORF51, Tnfsf15, Sh3glb1, Aqp7, Fgf1, Rsbn1, Cldn16, Mab21l3, Chrne, Synm, Zc3hav1, Atp8b2,
Sh2d4b, Syap1, Rbfox2, Ikzf1, Mbnl1, Tmx1, D130043K22Rik, Fnip1, Cbx5, Ndrg3, Sptlc3, Tfec, Etv6, Fbxl19, CYP4F22, Blcap, Map9, Dctn4, Spsb2, Nr1i2, Golga3, Cep135, Srsf10, Gm20552, Prdm12,
Surf4, Rictor, Pcdh19, Ckap2l, Trim27, Vwa1, Dnajb9, Nhlh2, Septin6, Mccc2, Ric3, Cav1, Nrgn, Lman1, Atp11c, Cep170, Dcaf10, C16ORF74, Rpl34, Eaf1, Cpsf6, Gfpt1, Xylt1, Sft2d3, Tll1,
C15ORF39, Col13a1, Gpx3, Tmem117, Rmdn3, Ypel2, Plcb4, Cacng4, Adgra3, Sin3a, Dazl, Cyp2u1, Zxdb, Osbpl8, Plagl2, Tenm4, Ppp1r3b, Acvr2b, Gldn, Syt6, Atp8b1, Nppb, Nek3, Srsf6, Kif26a,
Vtcn1, C1ORF186, Tpcn1, Cntn6, Mfsd2a, Arsa, G6pc2, Ttc8, Cdx1, Cdh6, Ormdl1, C1ORF189, Cep44, Tmem221, Golph3l, Cavin4, Aff2, Acss2, Lims1, Adamts19, Pdap1, Rbm41, Slc12a3, Add2, Arhgap26,
Phf14, Samd8, Zxdc, Ccl22, Plekhg5, Ppih, Hnrnpdl, Pmpcb, Dnajc13, Slc17a9, Clcn5, Marchf3, Aebp2, Tnrc6a, Erc1, Dgat2l6, Tmem170b, Bicra, Rock2, Ankrd46, H6pd, Pip4k2b, Mocs1, Mmp8, Nup35,
Kcnq1, Rpap1, Tbc1d8b, Muc20, Zeb2, Hsd3b1, C17ORF102, Tbc1d2b, Fmnl3, C12ORF74, Nlgn3, Rap2a, Gns, Aars2, Elac2, Sertad4, Zfyve9, Mrap2, Ntsr1, Clip4, Tcaim, Nod2, Nin, Dcx, Pbx2,
Gadd45b, Ubr1, Krt9, Cacna1e, Muc13, Mdga2, Sstr1, Fam81a, Zfp507, Gbp2b, Plxdc2, Sidt2, Opcml, Bdnf, Zmynd8, Bcl2l13, Fam20a, Ola1, Vash1, Zdhhc17, Cdh12, Mtmr7, Plpp6, Fzd7, Dtwd2,
Elmod3, Chst15, Gna13, Wiz, Vcl, Pmm1, Zzz3, Kcnj12, Clmn, Lmnb1, Txndc5, Arhgef3, Spint1, Tubb3, Pip5k1a, Zbtb43, Col11a1, Kcnma1, Zfp212, Vgll3, Rbms3, Slc2a12, Irs2, Numa1, Ildr2,
Dio2, Zfp710, Ralgps1, Glul, Niban1, Sod3, Lmln, Otud6b, Arl10, Actg2, Nktr, Rab18, Hacd3, Tlcd3b, Fntb, Tnfrsf10b, Dusp1, C1qtnf5, Adam19, Pcnp, Hpca, Itprip, Lrriq3, Amt, Nkain1,
Jup, Entr1, Pkia, Tns1, C9ORF57, ZNF862, Pafah1b2, Arsb, Def6, Impa1, Cdc42ep4, Sox12, Txlnb, Cylc2, Sash3, Nyx, Msc, Lyset, Ppm1a, Bptf, Bace1, Sh3rf1, Nr1d2, St8sia2, Gcgr,
Traf3ip3, Lsamp, C16ORF71, Tbck, Gabrb2, Kcnip3, Taf5, Ing5, Igsf5, Wdr55, Il1b, Fam53b, Lclat1, Lifr, Sesn2, C5ORF34, Tmem234, Riox2, C1ORF116, Vti1b, Atcay, Clec16a, Celf2, Pik3ip1, Ca7,
Tnks, Cbs, Nampt, Reps2, Lhcgr, Atraid, Gpr160, Klf15, B4galt4, Thap3, Adh7, Dcbld1, Baz1b, Baiap2, Hnrnph3, Fyco1, Tbl1xr1, Fam3c, Sec61a2, Klf7, Flad1, Ppp2r5b, Crispld2, Six3, Arrb1,
Tdrd6, Srgap2, Sema5a, Dip2c, Mast4, Slc25a29, Hbegf, Hsbp1, ZNF469, Ccdc42, Dmwd, Zbtb14, Srek1ip1, Arhgef37, Clcf1, Eif4ebp2, Mical1, Sema4g, Hspb6, Anks1, Adamts9, Lamtor5, Fah, Fzd5, Agtpbp1,
Chst13, Harbi1, C6ORF120, Smarce1, CHURC1-FNTB, Mbd6, Tbx15, Six6, Ube2q2, Glis2, Stk35, Cast, Rbm39, Atxn1, Usp14, Mtus1, Stmn2, Golga7, Ubqlnl, Elp5, Nemp2, Mdfic, Tk2, Tbl2, Col1a1,
C1ORF105, UGT2B10, Tbpl1, Dnajb1, Insc, Cenpp, Chrna6, Tcerg1, Traf6, Ccdc93, Prss46, Tshr, Armc1, Fhip1a, Mycbp2, Ppm1f, Eya4, C16ORF52, Ptger3, Nabp2, CCDC140, Lrrc15, Cd274, Tmie, Epb41l1,
Mid2, Slc28a2, Dnajc30, Pars2, Ylpm1, Kbtbd11, Epha5, Lhx8, Cabp4, Cyb5b, Fgfr3, SLC35E2B, Mfng, Baalc, Tcp11, Bmp8a, Tmem129, Pax6, Gcnt2, Cdc50a, Ints6, Ndst2, Cdc42se1, Egfr, Katnal1,
Nufip1, Gab2, Evi2a, Mybphl, Ikbke, Rrp1b, Lrig1, Dcc, Slc35a5, Dlx3, Iqce, Fam120c, Slc30a4, Hephl1, Camta1, Tslp, Opn3, Cib3, Baz2b, Tulp4, F13a1, Pde11a, Ptges2, H1f7, Inhba,
Mmp10, Nos1ap, Nckap1, Samd12, Dpep1, Lrrc75a, Carm1, L1cam, Tcf7l2, Pla2g2d, Minar1, Ago4, Herc3, Igf1r, Rcor1, UGT2B4, Sash1, Lamc2, Fermt1, AQP10, ZNF362, Lgsn, Nek9, Psd3, Ppp1r9a,
Sfxn3, Cox15, Map7d3, Anxa4, Vnn1, Fbxo27, Bcr, Vps13a, Abcb8, Gnaz, Ak3, Pip4p2, Wnk3, Ubtd2, Galnt14, Rpn1, Ccdc85c, KIAA1755, Sgms2, Egf, Ints1, Psme3ip1, Magea4, Arhgap31, Lhx9,
Fcmr, Eif2b1, Nsun4, Naa50, Ppp2r5d, Corin, Sh3gl2, Ksr2, Tiparp, Cpd, Septin9, Tnfsf4, Hdac9, Serp2, Gdap1, Nsd2, Zscan22, Birc3, Ell2, Fxyd3, Mtarc1, Shb, Nox4, Zfp647, Zdhhc3,
Rcn2, Nt5e, Nf2, Stac2, Mtor, Pdpr, Rapgef3, Fmn1, Ccdc174, DAZ1, Nceh1, Cnnm1, Col4a6, C6ORF223, Fkbp3, Hmgcll1, Rab3gap1, TMSB15B, Adipor2, Adgrg6, ZNF783, Spock1, Hmgcs1, Pde6d, Slc12a6,
Rps27l, Selenov, Isx, DAZ3, Rnf157, Trim25, Mkx, Wdr17, Agpat5, Scgb2a2, Gal3st4, Ttpal, Arl3, Fbxo47, Tmem184a, Tdrkh, Dido1, Atxn7l1, Slc38a4, Ptar1, Phyhip, Socs6, Slc35f3, Nudt11, Tet2,
Bicd1, Kcnab2, Bhmt2, Sema4d, Cybb, DAZ2, Tbc1d12, Cd34, Dlx4, Immp2l, PRR34, Spock2, Gm50487, Edar, Slc6a9, PIH1D3, Ipo7, Palld, C3ORF18, Bysl, Igsf10, Bdp1, Clasp1, Dsg2, Dgkq,
Zfp354c, Rapgef2, Htr5a, Foxn3, Cdh16, Ago1, Prkag2, Nrxn3, Ntm, C12ORF49, Pnkd, Pcgf3, Rprd2, Rnf166, ZNF644, Cttnbp2, Myh10, CNTNAP3B, Hunk, Smad4, MS4A6A, Dbnl, Mki67, Sesn1, Per3,
2510039O18Rik, Clip3, Ap4e1, Rapgef6, Ptprr, Synj2bp, D630045J12Rik, Ikzf2, Smoc2, Cd44, Rbm25, Bst1, Bmp3, Znhit3, Ubl4a, KCNK17, Amotl1, Rgl1, Frmd4a, Evc2, Sc5d, C10ORF90, Nap1l2, Cacnb4, Igfbp5,
Camk2b, Stxbp6, Ulk1, Oas2, Cobl, Grin2d, St8sia1, C9ORF66, Maf, CXORF40A, Med29, Egflam, Myom3, Fbn1, Loxl4, Helb, Cyp27b1, Celf5, Psapl1, Zbtb38, Ubp1, Sgk3, Trpv3, Fam168b, Plekhg1,
Syt15, Prickle2, Zscan29, Lcor, Cldn2, Olfm4, Fstl4, Lemd2, Cdcp1, Tmem135, Arcn1, Ctns, Atp2b3, Rnf122, Atg13, Kcnj11, Hycc2, Tspan13, Pdzd8, Megf8, Wscd2, Liph, Polr3d, Podxl, EXD3,
Slc25a53, Celsr1, Ero1b, Slco2b1, Fxn, Dbndd2, Slc2a13, Ttc14, Gmip, Ace2, Rora, Usp46, Bcl11a, Dtd1, Myo18b, Derl1, Vps13d, Nrk, Ap1s1, Kctd11, N4bp2l1, Sox9, Ulk2, Mkrn2, Pgr,
Ap1g1, Oscar, Josd1, Dpp6, Mansc1, Limch1, Arhgef38, Foxa2, Epg5, Elovl7, Pla2r1, Vma22, Sarm1, Atpaf1, Ino80d, Ppa1, Arhgap44, Stpg1, Arfgef1, Zfp639, Shc1, Cep131, Fmo3, Hipk2, Wdr26,
Entpd1, Ppie, Zyg11b, Larp4, Mdm4, Taf9b, Ippk, Nfe2, Sox6, Pde4dip, Nhsl1, Nfib, Ms4a1, Setbp1, Col1a2, Npc1, Tanc2, C9ORF47, Hsf5, Stac, Mcm10, Lrrc10b, Mecom, Slmap, Creld1,
Sh3tc2, Tsn, Lrp1, Ptprh, Phf20, Raph1, Serpini2, Dusp16, Azi2, Pogz, Pcdh20, Hemk1, Prepl, Wdr20, Sdc1, Cdk14, Syngr1, Senp5, Stard5, Nipal3, Gpr12, Tpd52l2, Slc25a44, Grin2a, Ltbp2,
Ptpdc1, Bhmt, Sgcd, Ccr7, Slc41a1, Epm2aip1, Carf, C2ORF71, Tnfrsf19, Ssr4, Gcsam, Afdn, Cpsf7, Erich3, Dicer1, Mmaa, Ank, Aqp2, Alg10, Smurf2, Abce1, Rpe65, Snrnp48, Pag1, Sec24a,
Cxcl12, Kcnh8, Elk1, Krtap17-1, Fkbp15, Mthfs, Grb2, Phf11, Ccdc120, Cdh1, Ctdsp1, Eeig2, Thap1, Khdc4, Insyn2b, Nfatc1, Adamts15, Mcf2, Synpo, Adam22, Agtrap, Med14, Col4a3, Taok1, Trim16, Ikzf4,
Slc7a11, Lmbr1, Slc35d1, Proc, Ubiad1, Asxl2, Trim37, Susd6, Smurf1, Pou2f1, Sowaha, Pgf, Ptgfr, Shisal1, Sufu, Zfp524, Zfp263, Nid1, Zkscan2, C22ORF23, Ppp1r16b, Rab5b, Wdr64, Grhl2, Thrb, Vsig1,
Trim67, Crebl2, Nipal1, Ttc33, Nf1, Cux1, Tm4sf1, Fpgt, Irf2bp2, Foxp1, Cd47, Flvcr1, Tomm70a, Lrrc8c, ST20-MTHFS, Mak16, Vopp1, Srsf11, Bbs4, Clec4g, Hnmt, Grip1, Golt1b, Eif4b, Col4a4,
Rho, B4galt7, Kpna3, Sspn, Pirt, Nxf1, Trim50, Cpap, Zbtb40, Fkrp, Lamp2, Nkx3-1, Vsx2, Ppp6r2, Nfix, Scn4b, Igsf3, Ppl, Meox1, Rbfox1, DAZ4, Gapvd1, Zfp516, Tmem97, Mmp16,
Ntn1, Tub, Tmtc2, Parva, Dlst, Galnt17, Rimklb, Tmprss11f, Slc28a3, Itih1, Gjc1, Dip2b, Ak2, Efcab14, Pnma2, Cdc14b, Leprot, Prkg1, Chsy1, Plxdc1, Map3k13, Amot, St6galnac2, Bmf, Fdxr,
Hbs1l, Rdh16, Intu, Ttc7, Mga, Zfp609, Rras, Ubxn2b, Lxn, P2rx1, Acadl, Vav2, Nucleolin, Nkx2-3, Rnf144b, Wbp1, Calml4, Tc2n, Gpr6, Pbx1, Tbc1d15, Apc, Bmp7, Zfp704, Bbof1,
Abi2, Rnaseh2c, Apbb2, Brwd3, Csmd1, Usp12, Ccdc87, E2f8, Cpne8, Snx20, Kcnc4, Rragd, Creb1, Cldn12, Kcnc1, Arid3b, Nherf2, Ak4, Dock8, Fam220a, Mfrp, Sorl1, Hrnr, Ep300, Mtrr,
Tcf4, Trim39, Nfatc3, Magea5, Mbnl2, Cd5l, Syt12, Aff4, Moxd1, Fam20c, Zfp445, KIAA1324, Gabrb3, Rps6kc1, Spag17, Fgf2, Sepsecs, Lgals8, Hspa13, Itpr2, Lcorl, Myt1l, Churc1, Snx3, Qrfpr,
Fam124a, C1ORF162, Tmem248, Adamts2, Neurl1b, Egln3, Alg13, Tpm3, Cyfip2, Gabrg1, Marchf4, Abhd17c, Ppp2r1b, Ccdc102a, TP63, Prrt3, Klf13, Lrrc4, Chmp7, C22ORF39, Foxj1, Galc, C1ORF226, Rasa3, Glg1,
Skp1, Cyb5rl, Gramd4, OR12D3, Cdk15, Pip5k1c, Agbl4, Vps37b, Rps6kl1, Rerg, Ywhab, Chrna4, Vps37a, Tmem54, Flt1, Casr, Gbp3, Tex15, Ankrd52, Sgsm1, Sp6, Hmx1, Slc5a1, Cys1, Tmem178,
Dner, Atp6v0e, Fgfr2, Ndufa10, Gtpbp10, Thsd7a, Zbtb34, Cdc42bpg, Slc22a3, Add3, Cpped1, Ralgds, Slc1a1, Taf5l, Dclre1b, Zfp64, Tram2, Gpr174, Acer2, Snx1, Sema3d, Papola, Sim2, Dlgap4, Triqk,
Ube2v2, Nr4a2, Kdm7a, Zbtb4, Rnf224, Spats2l, Limd2, C1galt1, Macf1, Fstl1, Kcne3, Tmem207, Rap2b, Klhl24, Tmem215, Adam23, Neto2, Mblac1, Slc25a15, Slc48a1, Vwa5b1, Ctnnd1, Tnrc6b, Cyb5d1, Dok6,
Mrtfb, N4bp3, Adgrg1, Selenos, Rnf2, Edn3, Cdc27, LINC01465, Ntrk2, Snip1, Fndc7, Sumo1, Sema6d, Gabrr1, Yipf3, Trim62, Tmem131, Mafb, Creg2, Rab22a, Kcna1, Irx5, Bag5, Commd8, Grap,
Dab2ip, Myef2, Cilk1, Tbc1d14, Micu2, SPATA8, Kif26b, Myo5b, Cd200r1, Tmem151b, Pgm3, Tmem164, Bclaf3, Smim12, Bend2, Ankrd33b, Shroom3, Mef2a, Synj2, Cnot6l, Chd9, Adarb2, Man1a2, Ccdc97, Septin2,
Aacs, Slc39a8, Kcnk2, Lrrc8a, Tmem231, Rnft1, Akt2, Oxa1l, Ube2e1, Sestd1, Kpna1, Ppwd1, Exog, Pou2f2, Mcph1, Pf4, Kif1b, Arih2os, Phf24, Bicd2, Atg2b, Cers6, Cxcl9, Rabgap1l, Ssmem1,
Zdhhc2, Nit1, Atad1, Fam8a1, Bmp8b, Zc3h12b, Sox11, Gid8, Nsg2, Hey1, Fktn, Lonrf2, Mysm1, Pitpna, C1qtnf6, Als2, Fos, Gypa, Rybp, Nifk, Smg1, Chodl, Rbm47, Magi3, Ring1,
Zfp365, Ctnnd2, Tmem63c, Prkd1, Pkd1, Slc5a3, Anxa6, Gmnc, Sack1c, Paip2b, Cyp1b1, Reep5, CYP21A2, C19ORF73, Fgfr1op2, Mrps27, Desi2, C17ORF53, Myocd, Cish, Pbx3, Pitpnm3, Fhl1, Syngr3, Naaladl2, Fam3d,
Clvs1, Tpr, Ablim3, Slc30a7, Gatad2b, Il20, Cwf19l2, Grap2, Ptcd3, Tpst2, Slc4a4, Dcun1d1, Mesp2, Ric1, Tmem123, Arpp21, Stat6, Frmd4b, Celsr2, Bmpr1b, Mtcl3, Myrf, Gpr155, TAS2R1, Clcn4,
Selenot, Polr1a, Nhlrc4, Ms4a14, Rwdd2b, Pik3c2a, Adam11, Irgq, Rab6a, Csnk1e, Boc, Nxph3, Klf6, Fgf7, Mcm3, Ddr2, Rhoq, Rmnd5a, Prdm1, Stx1b, Cd72, Klhdc4, Atp1b4, Slc10a3, Snx33,
Mylk4, Lsg1, Rnf103, Armcx6, Smarcc2, Tshz2, Dbh, Ptpn3, Prima1, Dst, Arrdc4, Prune2, Ppm1e, Pdcd2, Osm, Metap1, Cmtm6, Npvf, Clic5, Cadm1, C22ORF46, Dnmbp, Zfp36l1, Gdf6, Slc39a6,
C2cd4a, Sh3bgrl2, Dnali1, Nav1, Tnip1, Ehf, Eif4e3, Arhgef15, Hmgb3, Xpo4, Snrpb2, Tmem230, Clca2, Chrna2, Hipk3, Sh3bp4, Ccser2, Qpct, Kdm1b, Map4k3, C1ORF56, Plxna4, Trhr, Sel1l, Macc1,
Rela, Cacna1b, Pou4f1, Npy1r, Arg2, Ddx6, Wt1, Smad9, Trib2, Traf4, Alpl, Zfp280c, Ranbp10, Tnk2, Kitl, Csrnp2, Ebf1, Hmgb1, Tlr4, Parp16, Dcaf5, Slco5a1, Crtc1, Erg, Khnyn,
Cnrip1, C15ORF32, Efna1, Nudt21, Tacc1, Psmf1, Gpr35, CLLU1, Raver2, Tmod2, Extl1, Nhej1, Cd40, Tmem26, Strbp, Polr3g, Ndst1, SPATA12, Syne4, Elovl2, Eda, St6galnac3, Lpcat1, Atp6v1c1, Zcchc24,
Huwe1, Cdc37l1, Mafg, Mipol1, Atp2b4, Gsdma, HSP90B2P, Cmtm4, Cfap97, Agpat2, Igfbpl1, Golga1, Agps, Usp7, Fosl2, Eny2, Cry2, Masp1, Mapk4, Gls, Eif2ak1, Fbxl20, Acacb, Nsf, Ano3,
Pisd, Zfp106, Sox1, Mon1b, Dlgap2, NOTCH2NL, Zfhx4, ARPC4-TTLL3, Slc36a2, Mrgprx2, Gprin3, Myo6, Tceal6, Pla2g5, Mvb12b, Pdzd7, Phyhipl, Nrcam, Kctd15, Pld1, Gse1, Bcat1, Usp36, Kcnn3, Ccdc141,
Kat7, Fgd4, Mindy1, Epx, Hpcal4, GUCA1C, CXORF36, Maneal, Zfhx3, Dok3, Synpo2l, Trmt9b, Igfbp3, Pax7, Bnc2, Krt32, Zmat4, Creb3l4, Ermap, Faim2, Pde10a, C15ORF62, Anxa3, Ids, Cd28,
Armc2, Plcd3, Cpeb3, Rbbp9, Gcm2, Csgalnact1, Asb7, Iqgap1, Mctp2, Bloc1s5, Zfp664, Apobec2, Rin2, G3bp2, Zfp322a, Lrp4, Megf11, Nsd1, Ftsj1, Slamf8, Pdlim4, Rorb, Afap1l2, Mpp3, Adpgk,
Fam216b, Ankrd42, Bbs1, Rab11fip2, Plscr4, Cdk4, Afap1l1, Wnt2b, Itpkb, Ppara, Zc3h12d, Rab3b, Nkd1, Nr2c2, Mob3b, Smarcad1, Pex14, Slc4a7, Mllt1, Inpp5k, Angel2, Uck2, Elavl1, Crtap, Cavin1,
Pate3, Slc8b1, Fnbp1, Bmpr1a, Bcl6, Enoph1, Meioc, Nacc1, C1ORF21, Ankrd44, Gemin2, Rhob, Oprl1, Tfap2b, Prlr, Tab1, Slc16a7, Ush1c, Ube2d1, Phf21b, Dalrd3, Dand5, Slc24a4, Npr3, Kctd9,
Clybl, C15ORF41, Pgp, Tshz1, Hoxb3, Samd4, Wdfy1, Wnt4, Otof, Ralgapa2, Zc3h7b, Gas7, Cerk, Krtap7-1, Pctp, Mtmr11, Selenoh, Zfp618, Kansl1l, Slc37a3, Gpihbp1, B4galt5, Tcl1, C17ORF47, Zfp652,
HIST2H2BF, Rest, Pet117, Ccdc30, Dram1, Slc10a7, Rps6kb1, C18ORF25, Gfpt2, Akap13, Runx3, Kcnj2, Nexmif, Vcpip1, Anks3, Pdrg1, Snap29, Arc, Sdk2, Actr3, Appl1, Kbtbd8, Nfatc2ip, Arhgap35, Adam12,
Tapt1, Akap1, Pdpn, Col6a5, Phykpl, Necab1, Trim60, Mettl8, Dstyk, Mmd2, Gjb2, Rimbp2, Antxr2, Ccdc186, Inpp4a, Amn1, Sned1, Lrrc31, Ufsp2, Mical3, Sec24b, Khdrbs2, Mtx3, Nr5a1, Tppp,
Fam13a, Trim63, Slc39a14, Fzd2, Slc8a3, Cyth4, Nrg1, Gata4, Brd9, Pdcd6ip, Enpp4, Acer3, Slc22a23, Bnip3l, Btla, Sass6, Pou6f1, Mpc2, Tet3, Ankle2, Ddit4l, Ralgapb, Bltp3a, Dhfr, Sdr9c7,
Acsl6, Foxj3, Ddah1, Lrrc55, Dph2, Uba3, Shc3, Ptgdr, Kmt2a, Arrdc3, Stau1, Fkbp11, HTN1, Slc12a8, Cp, Ust, Wsb1, Ncor2, Gucy1a1, Naa38, Kcnj6, Gda, Megf9, Eid2b, Sp5,
Rbm24, Foxj2, Dnajc6, Crtam, Wbp4, Prim2, P4ha3, Slc9a9, Mrps23, Zswim6, Slc18a2, Prkcq, Nanos1, Dhx35, Gyg1, Plekha6, Nr2f2, Sptbn1, Tnfsf9, Csf3, Treml4, Cpne3, Atp2b1, Macroh2a2, Kif1a,
Igf1, Zfp276, Kbtbd13, Pgm2l1, Eya1, Pde2a, Tmem229b, Ncald, Snx13, Rarb, Cdh5, Evi5, Scube3, Icos, Polr3e, Msl1, Cdip1, Ptafr, Haus2, Brca1, Sh3glb2, Thada, Mthfr, Plekhm3, Marchf8,
Ddx41, Robo4, C11ORF45, Ccdc6, Plcxd3, Trerf1, Zmiz1, Mr1, Supt7l, Ppp1r3d, C15ORF52, Chl1, Vangl1, Prnd, Pter, Gdf11, Epb41l5, Ccdc198, Lix1, P2ry1, C17ORF82, Ccbe1, Dennd1b, Arl13b, Prkab1,
Gltp, Spag1, Pard3b, Hoxb9, Adamts16, Rnf114, Serinc5, Htr2a, Afg2a, DDX53, Chst3, Lzts3, Ptrh1, Glyat, Bmp6, Tkfc, Zbtb46, Rbpms, Adamts3

Gene set: mmu-miR-669e
